# phosphatase regulator activity

Organism: Bos taurus
Source: Gene Ontology annotations
Aspect: molecular function
Evidence codes: IBA biological aspect of ancestor; IEA electronic annotation

Binds to and modulates the activity of a phosphatase, an enzyme which catalyzes of the removal of a phosphate group from a substrate molecule.

Genes annotated directly (4):
- PPP1R12C (protein phosphatase 1 regulatory subunit 12C): enables, IEA
- BMP2K (BMP2 inducible kinase): enables, IBA; IEA
- PPP1R12B (protein phosphatase 1 regulatory subunit 12B): enables, IEA
- PPP1R12A (protein phosphatase 1 regulatory subunit 12A): enables, IEA

Further genes annotated to more specific terms (82):
- ITGA1 (integrin subunit alpha 1)
- PPP1R1B (protein phosphatase 1 regulatory inhibitor subunit 1B)
- RCAN2 (regulator of calcineurin 2)
- GTF2F1 (general transcription factor IIF subunit 1)
- PPP3R2 (protein phosphatase 3 regulatory subunit B, beta)
- PPP4R3B (protein phosphatase 4 regulatory subunit 3B)
- PPP1R17 (protein phosphatase 1 regulatory subunit 17)
- PPP1R14D (protein phosphatase 1 regulatory inhibitor subunit 14D)
- PPP6R2 (protein phosphatase 6 regulatory subunit 2)
- PPP1R1C (protein phosphatase 1 regulatory inhibitor subunit 1C)
- PHACTR1 (phosphatase and actin regulator 1)
- MGAT5 (alpha-1,6-mannosylglycoprotein 6-beta-N-acetylglucosaminyltransferase)
- RCAN1 (regulator of calcineurin 1)
- PDPR (pyruvate dehydrogenase phosphatase regulatory subunit)
- PPP1R2 (protein phosphatase 1 regulatory inhibitor subunit 2)
- URI1 (URI1 prefoldin like chaperone)
- TIPRL (TOR signaling pathway regulator)
- PPP2R5A (protein phosphatase 2 regulatory subunit B'alpha)
- PTN (pleiotrophin)
- PPP2R2C (protein phosphatase 2 regulatory subunit Bgamma)
- PPP1R14C (protein phosphatase 1 regulatory inhibitor subunit 14C)
- E1B7I6
- STYXL1 (serine/threonine/tyrosine interacting like 1)
- PPP1R14B (protein phosphatase 1 regulatory inhibitor subunit 14B)
- PPP2R2A (protein phosphatase 2 regulatory subunit Balpha)
- A0A3Q1M8X6
- CRY2 (cryptochrome circadian regulator 2)
- LOC783497 (protein phosphatase 1 regulatory subunit 14C)
- TPRN (taperin)
- A0AAA9TT39
- PABIR2 (PABIR family member 2)
- RCAN3 (RCAN family member 3)
- PHACTR2 (phosphatase and actin regulator 2)
- PPP2R5C (protein phosphatase 2 regulatory subunit B'gamma)
- HSP90B1 (heat shock protein 90 beta family member 1)
- LOC100298789 (serine/threonine-protein phosphatase 2A regulatory subunit B'' subunit beta)
- LOC132344360 (serine/threonine-protein phosphatase 2A 65 kDa regulatory subunit A)
- PTPA (protein phosphatase 2 phosphatase activator)
- LOC132343038
- ENSA (endosulfine alpha)
- PPP1R2C (PPP1R2C family member C)
- GNA12 (G protein subunit alpha 12)
- AMBRA1 (autophagy and beclin 1 regulator 1)
- PPP2R5D (protein phosphatase 2 regulatory subunit B'delta)
- PPP2R5E (protein phosphatase 2 regulatory subunit B'epsilon)
- PPP1R16A (protein phosphatase 1 regulatory subunit 16A)
- G3X6P7
- PHACTR3 (phosphatase and actin regulator 3)
- PPP2R2B (protein phosphatase 2 regulatory subunit Bbeta)
- ARPP19 (cAMP regulated phosphoprotein 19)
- CALM2 (calmodulin 2)
- STYX (serine/threonine/tyrosine interacting protein)
- B3GAT3 (beta-1,3-glucuronyltransferase 3)
- CIP2A (cellular inhibitor of PP2A)
- WBP11 (WW domain binding protein 11)
- PPP3R1 (protein phosphatase 3 regulatory subunit B, alpha)
- PLEK (pleckstrin)
- PPP1R8 (protein phosphatase 1 regulatory subunit 8)
- PPP1R7 (protein phosphatase 1 regulatory subunit 7)
- YWHAB (tyrosine 3-monooxygenase/tryptophan 5-monooxygenase activation protein beta)
- PPP2R1A (protein phosphatase 2 scaffold subunit Aalpha)
- PPP1R15A (protein phosphatase 1 regulatory subunit 15A)
- PPP1R15B (protein phosphatase 1 regulatory subunit 15B)
- PPP1R14A (protein phosphatase 1 regulatory inhibitor subunit 14A)
- PPP4R2 (protein phosphatase 4 regulatory subunit 2)
- PPP1R16B (protein phosphatase 1 regulatory subunit 16B)
- DMPK (DM1 protein kinase)
- PPP4R3A (protein phosphatase 4 regulatory subunit 3A)
- LOC112445950 (cAMP-regulated phosphoprotein 19)
- IGFBP3 (insulin like growth factor binding protein 3)
- PPP1R3B (protein phosphatase 1 regulatory subunit 3B)
- CDCA2 (cell division cycle associated 2)
- ANKRD28 (ankyrin repeat domain 28)
- PPP4R4 (protein phosphatase 4 regulatory subunit 4)
- VRK3 (VRK serine/threonine kinase 3)
- PPP1R26 (protein phosphatase 1 regulatory subunit 26)
- PHACTR4 (phosphatase and actin regulator 4)
- PPP2R5B (protein phosphatase 2 regulatory subunit B'beta)
- LMTK2 (lemur tyrosine kinase 2)
- PPP1R1A (protein phosphatase 1 regulatory inhibitor subunit 1A)
- CNEP1R1 (CTD nuclear envelope phosphatase 1 regulatory subunit 1)
- A0AAA9RVQ9

Identifier: GO:0019208
Parent terms: is a enzyme regulator activity
Child terms with annotated genes: phosphatase activator activity (19); phosphatase inhibitor activity (39); protein phosphatase regulator activity (76)
